# ZNF770 human tf ARCHS4 coexpression

Organism: Homo sapiens
Source: Enrichr library ARCHS4 TFs Coexp
Set type: genes whose expression correlates most with the named gene across public RNA-seq samples
Resource: http://amp.pharm.mssm.edu/archs4

Genes (299):
TMEM184C, CCT4, DCP2, SRP9, ADGRL2, UBXN7, ADH5, FUBP1, CCT2, JARID2, PHC1, NPM1, ZNF649, NLGN4X, LHX8, USP44, MTHFD2, HSPD1, NUDT15, UBLCP1, PAICS, IGF2BP1, SUPT16H, VRTN, HMGN3,
MSMO1, ZNF254, RBM12, ZFP42, SEPHS1, DPPA4, BTF3L4, SINHCAF, IGF2BP3, ESF1, MRPL3, NFYB, PPAT, SMN2, SC5D, CXADR, ZIC3, CNOT7, G3BP1, UGP2, GMPS, FNBP1L, SET, MSH2, TRIM71,
RASL11B, RIF1, ZIC2, MYEF2, KDM5B, RP11-255H23.2, ROBO1, SKA3, HMGB1, HSD17B4, ACAT2, MAD2L1, AKIRIN1, C13orf42, RBBP4, ZSCAN10, EEF1E1, NUDCD1, BEND3, MAPK6, ZNF644, YWHAZ, PHF6, SRSF1, TRMT10C,
RO60, ENAH, RCN2, SNRPE, BMPR1A, WDHD1, CSNK1G3, HHLA1, PSMD14, SRSF3, APELA, SLC38A1, DENR, AK4, AASS, DNAAF2, CCNG1, HACD3, CCT6A, CNN3, CNMD, SEMA6A, RFC3, DDX21, SMC3,
HNRNPA2B1, ZNF146, SLC16A1, EIF1AX, GPR176, SALL4, ZNF883, BZW1, SERBP1, UBE2D3, YES1, PARP1, PSAT1, PSMD12, CAND1, PTBP2, KIF20B, RBM12B, NANOG, DNA2, PGAM1, SUMO1, N4BP2, TMEM132B, NAE1,
MORF4L1, HNRNPR, BCAS2, SALL2, NUDT21, ZNF678, IPO5, ERVMER34-1, UBE2N, TMTC3, RCHY1, TET1, CALM2, RBPMS2, TNPO1, MRPL42, RAB1A, HMGCR, CYP51A1, NARS1, ZNF732, PTGES3, SMARCC1, DESI2, MACIR,
NR6A1, LOC102724560, USP14, SYNCRIP, RARS1, HNRNPDL, IDH1, EPHA1, ABHD12B, POU5F1, KLHL23, MIS18A, ZNF721, CCDC138, PSMA3, GPR19, TSPAN6, TSN, HAUS6, NCBP2, TSR1, SUMO2, ERLEC1P1, RAB18, ZNF714,
CBX5, ARL5A, DNMT3B, CCT8, RRP15, CWC22, UFSP2, ZNF195, GOLT1B, IARS1, G3BP2, GABRB3, SNRPN, HAUS1, NUP54, ADGRV1, LDHB, VBP1, TERF1, TMEM167A, SFRP2, ANKRD18CP, POU2F1, HDAC2, EIF4E,
PPIL4, PSIP1, HNRNPC, HLTF, SMS, AZIN1, RRAS2, GULP1, NLN, CCNJ, GJA1, IMPACT, DCAF13, DHX15, SMARCA5, LAPTM4B, ACTR6, TIA1, NAA50, SKIL, MYH10, LRP6, YWHAQ, HSP90AB1, PRDM14,
NUDT11, HELLS, DNAJA2, CEBPZ, UBE2V2, LIN9, CECR2, HMGCS1, CAPRIN1, STK26, MSH6, PLAA, CRIPTO, HSDL1, XPOT, AGPAT5, SSB, LARS1, SLC39A10, QSER1, LIN7C, TCP1, LRRN1, HNRNPA1, PODXL,
CTD-2561J22.2, CRIPTO3, BCCIP, CD24, TCEA1, VASH2, ZNF280C, GCSH, ANOS1, BCAT1, MOB4, RP11-240B13.2, IFT70A, PRPF40A, CSNK2A1, ESCO1, KRABD5, FAM169A, USO1, EXTL2, XRCC5, SLC7A3, XPO1, FKBP3, ZFP82,
LIN28A, SQLE, DEPDC1B, CMAS, TARS1, BNIP3, JADE1, RPL39L, SRSF10, HEATR1, CSE1L, NASP, API5, H2AZ1, POLR3G, FZD7, ZNF253, FDFT1, SMARCAD1, LYPLA1, ZIC5, KLHL7, GDI2, RAN
